CBC193 (ERCC6L)
Homo sapiens, Harmonizome dataset NURSA Protein Complexes

Set type: protein complex
Association: protein-protein complex associations by identification of protein in complex recovered using IP-MS
Measurement: protein complex by immuno-precipitation followed by mass spectrometry

Genes (178):
HNRNPU, PRMT1, DCD, TOP2B, HNRNPA2B1, TOP2A, TUBB6, SFN, STRN4, PXN, PIF1, OPRPN, TAF15, SKIC3, DDX46, NOLC1, PRDX1, RFC1, NEDD1, MOB4, HSPA5, TDRD7, PRPF8, PARP1, HNRNPK,
SNX27, ARMC5, DDX3Y, GOLGA2, TUBA3E, FTH1, WDR36, STRIP1, HEATR1, HSPA6, MTA2, DENND4B, PPP2R1A, TSC1, VIM, GTF2I, NOL11, XIAP, PSPC1, GBE1, BLTP3A, UBTF, SNRNP200, POLR1E, STK24,
AKR7A2, EFTUD2, HSPA1B, POLR1G, GATAD2A, SNRNP40, ALYREF, EEF1A2, DDX52, PSMA5, POLR1A, ACTB, PCBP2, PPP2CB, TIFA, OPRL1, RFC4, AKAP9, HSPA1L, PHF8, C9orf72, PPP2R1B, POLDIP3, CFAP157, CSNK1E,
CCT2, ARAF, PTBP1, RBBP7, ACTL6A, RBM39, WIPI2, TCOF1, TUBB2A, GATAD2B, ADD3, MLLT6, DDX17, HNRNPC, PDCD10, ELOA, DIAPH3, ZEB1, RACGAP1, RUVBL1, PRKG2, PCBP1, DSP, STRN3, DDX5,
HNRNPA1, TPX2, DYNC1H1, HNRNPR, ITGAL, RPL8, HSPB1, RPP30, C4B, HSPA8, ZNF852, FANCD2, EIF2S1, ACTC1, MBD3, PRPF40A, SRSF7, ERCC6L, STRN, ADAMTS7, KIF23, TBL3, DYNC1I2, CDC5L, SFPQ,
DHX15, NONO, RBBP4, U2SURP, ACTG2, TUBB, RIF1, ADD2, SF3B3, MED30, SART1, RUVBL2, CTBP2, AMBRA1, EIF4A3, DDX50, ANXA2, PKN1, TUBA1B, MKI67, MATR3, EIF4A2, U2AF1, STRIP2, HDAC1,
PRDX2, NUMA1, RANGAP1, DDX47, APPL1, TRIP13, TOP1, DYNC1LI2, ADA, PRPF6, RFC2, CARD14, RPLP0, TUBB4B, FNBP4, ACTG1, ANKRD36B, SNAP25, FUS, LDB2, TUBA1C, RFC3, MAD1L1, ADD1, CTTNBP2NL,
FGFR1OP2, HSPA2, TOLLIP
